Relations of Homo sapiens OLFM1 in curated interaction databases, through Pathway Commons

OLFM1 interacts with APP (BioGRID) [PMID 21832049]; ASPH (IntAct/BioGRID) [PMID 26186194, 28514442, 33961781]; BMAL2 (IntAct/BioGRID) [PMID 28514442, 33961781]; CLTCL1 (HPRD) [PMID 15133132]; DISC1 (IntAct/BioGRID) [PMID 17043677, 31413325]; EDEM2 (IntAct/BioGRID) [PMID 26186194, 28514442, 33961781]; EGFR (IntAct/BioGRID) [PMID 20029029, 31980649]; FANCA (HPRD) [PMID 10600472]; FMR1 (IntAct) [PMID 31413325]; ITSN1 (HPRD) [PMID 16169070]; MANEA (IntAct/BioGRID) [PMID 26186194, 28514442, 33961781]; MEOX2 (BioGRID) [PMID 32296183]; MIB1 (HPRD) [PMID 16857196]; MYCN (BioGRID) [PMID 35013218]; OLFM2 (IntAct/BioGRID) [PMID 26186194, 28514442, 33961781]; PCOLCE2 (IntAct/BioGRID) [PMID 26186194, 28514442, 33961781]; RUNX1 (IntAct) [PMID 35914814]; SNAP29 (IntAct) [PMID 26359495]; TGOLN2 (BioGRID) [PMID 35696571]; TMEM106B (BioGRID) [PMID 33545068]; TRAF3IP1 (IntAct/BioGRID) [PMID 17043677, 31413325]; TUBA3C (IntAct/BioGRID) [PMID 26186194, 28514442, 33961781]; TUBA3D (IntAct) [PMID 28514442]; TXNDC11 (BioGRID) [PMID 26186194].